# NOTCH1 (notch receptor 1) (part 3 of 4)

Organism: Homo sapiens
Source: GTRD 20.06
Method: at least one ChIP-seq meta-cluster of the factor in the promoter, -1000 to +100 bp from the transcription start site

Bound genes, continued:
HNRNPM HNRNPR HNRNPU HNRNPUL1 HNRNPUL2 HNRNPUL2-BSCL2 HOMEZ HOOK1 HOOK2 HOXA4 HOXC-AS1 HOXD11 HP HP1BP3 HPN HPN-AS1 HPRT1 HPS3 HPS4 HPS5 HPS6 HR HRAS HRC HRCT1
HRH1 HS2ST1 HS3ST1 HS3ST3A1 HS3ST3B1 HS6ST3 HSBP1 HSBP1L1 HSCB HSD11B1-AS1 HSD11B1L HSD11B2 HSD17B1-AS1 HSD17B10 HSD17B12 HSD17B14 HSD17B4 HSD17B6 HSD17B7 HSD17B7P2 HSD17B8 HSF1 HSF2 HSF2BP HSP90AA1
HSP90AB1 HSP90AB3P HSP90B1 HSPA13 HSPA14 HSPA1A HSPA1B HSPA1L HSPA2 HSPA2-AS1 HSPA4 HSPA5 HSPA5-DT HSPA5P1 HSPA6 HSPA8 HSPA9 HSPB1 HSPB6 HSPB9 HSPBP1 HSPD1 HSPE1 HSPE1-MOB4 HSPG2
HSPH1 HTATIP2 HTATSF1 HTD2 HTR3A HTR5A HTR5BP HTRA2 HTT HTT-AS HUWE1 HYAL2 HYAL3 HYCC1 HYDIN HYKK HYLS1 HYMAI HYOU1 HYPK IARS1 IARS2 IBA57 IBA57-DT ICA1L
ICAM1 ICAM2 ICAM3 ICE1 ICE2 ID1 ID2 ID2-AS1 ID4 IDH1 IDH1-AS1 IDH3A IDH3B IDH3G IDI1 IDI2-AS1 IER2 IER3 IER5 IER5L IFFO1 IFI16 IFI27L1 IFI30 IFI6
IFIH1 IFIT2 IFNA16 IFNA2 IFNAR2 IFNL4P1 IFRD1 IFRD2 IFT122 IFT140 IFT172 IFT20 IFT22 IFT27 IFT38 IFT46 IFT52 IFT57 IFT70A IFT70B IFT74 IFT74-AS1 IFT80 IFT88 IFTAP
IGDCC3 IGDCC4 IGF2BP2 IGF2BP3 IGFBP3 IGFBP5 IGFL4 IGFLR1 IGHMBP2 IGHVII-65-1 IGHVIII-25-1 IGKC IGKV1D-8 IGLJ5 IGLL5 IGLV7-43 IGLV8-61 IGSF11 IGSF8 IGSF9 IGSF9B IK IKZF1 IKZF2 IKZF5
IL11 IL15RA IL16 IL17RB IL17RC IL17RE IL18R1 IL18RAP IL1B IL21R IL23A IL33R IL36RN IL40 IL5 IL5RA IL6R IL6R-AS1 IL6ST IL6ST-DT IL7R ILDR1 ILDR2 ILF3 ILF3-DT
ILK ILKAP IMMP1L IMMT IMP3 IMP3P2 IMP4 IMPA1 IMPA2 IMPDH1 IMPDH2 INAVA INCENP ING1 ING2 ING2-DT ING3 ING5 INGX INIP INKA2 INKA2-AS1 INO80 INO80B INO80B-WBP1
INO80C INO80E INPP4A INPP4B INPP5B INPP5D INPP5F INPP5K INPPL1 INS INS-IGF2 INSIG2 INSRR INTS1 INTS10 INTS11 INTS12 INTS13 INTS14 INTS15 INTS3 INTS4 INTS5 INTS6 INTS6-AS1
INTS9 INTU INVS IP6K2 IPCEF1 IPO11 IPO13 IPO4 IPO5 IPO7 IPO9 IPO9-AS1 IPPK IQANK1 IQCE IQCH IQCH-AS1 IQCK IQGAP3 IRAG1-AS1 IRAG2 IRAK1 IRAK1BP1 IRAK2 IREB2
IRF2 IRF2-DT IRF2BP1 IRF2BP2 IRF3 IRF8 IRF9 IRGQ IRS1 IRX5 ISCA2 ISCU ISG15 ISG20 ISG20L2 ISL1 ISL1-DT ISL2 ISLR2 ISM1 ISOC2 IST1 ISY1 ISY1-RAB43 ISYNA1
ITCH ITFG2 ITFG2-AS1 ITGA4 ITGA5 ITGA7 ITGA9-AS1 ITGAE ITGAL ITGB1 ITGB1-DT ITGB1BP1 ITGB2 ITGB2-AS1 ITGB3BP ITGB4 ITGB5 ITGB8 ITK ITPKB-IT1 ITPR1 ITPR1-DT ITPR2 ITPRID1 ITPRID2
ITSN1 IVNS1ABP IWS1 IZUMO1 IZUMO4 JADE3 JAG1 JAGN1 JAK2 JAKMIP2 JAM3 JARID2 JARID2-AS1 JAZF1 JHY JKAMP JMJD1C JMJD1C-AS1 JMJD4 JMJD6 JMJD8 JMY JOSD1 JOSD2 JPT1
JPT2 JPX JRK JRKL JSRP1 JTB JTB-DT JUN JUNB JUND JUP KALRN KANK1 KANK2 KANK3 KANSL1 KANSL2 KANSL3 KANTR KARS1 KARS1P2 KASH5 KAT14 KAT2A KAT2B
KAT5 KAT6A KAT6B KAT7 KAT8 KATNA1 KATNAL1 KATNAL2 KATNB1 KAZN KBTBD12 KBTBD2 KBTBD3 KBTBD4 KBTBD6 KBTBD6-DT KBTBD7 KBTBD8 KCMF1 KCNA2 KCNAB2 KCNB1 KCNB2 KCNC3 KCNG1
KCNG3 KCNH1 KCNH2 KCNH8 KCNIP2 KCNIP2-AS1 KCNJ1 KCNJ10 KCNJ15 KCNJ16 KCNJ2 KCNJ2-AS1 KCNJ3 KCNJ8 KCNK12 KCNK2 KCNK6 KCNMB4 KCNN1 KCNN3 KCNQ1DN KCNQ1OT1 KCNS1 KCNS2 KCTD1
KCTD10 KCTD11 KCTD13 KCTD15 KCTD17 KCTD18 KCTD2 KCTD21 KCTD5 KCTD6 KCTD7 KCTD9 KDELR2 KDM1A KDM1B KDM2B KDM3A KDM3B KDM4A KDM4B KDM4C KDM4D KDM5A KDM5C KDM6A
KDM6B KDM7A KDM8 KDR KDSR KEAP1 KGD4 KHDRBS1 KHDRBS2 KHDRBS3 KHK KHNYN KHSRP KIAA0232 KIAA0319 KIAA0319L KIAA0513 KIAA0586 KIAA0753 KIAA0825 KIAA1143 KIAA1191 KIAA1191P2 KIAA1210 KIAA1217
KIAA1549 KIAA1586 KIAA1671 KIDINS220 KIF11 KIF13A KIF13B KIF14 KIF15 KIF16B KIF18A KIF18B KIF1A KIF1B KIF20A KIF20B KIF21A KIF21B KIF22 KIF23 KIF23-AS1 KIF26B KIF2C KIF3C KIF4A
KIF5B KIF5C KIF9 KIFBP KIFC1 KIFC2 KIFC3 KIN KIRREL2 KISS1 KITLG KIZ KLC1 KLC2 KLC4 KLF10 KLF11 KLF13 KLF17 KLF2 KLF2-DT KLF3 KLF5 KLF6 KLF7
KLHDC10 KLHDC2 KLHDC3 KLHDC4 KLHDC9 KLHL11 KLHL18 KLHL20 KLHL22 KLHL24 KLHL25 KLHL27 KLHL28 KLHL3 KLHL34 KLHL42 KLHL5 KLHL6-AS1 KLHL7 KLHL8 KLHL9 KLK1 KLK12 KLK2 KLKB1
KLLN KLRB1 KLRG1 KLRG2 KLRK1-AS1 KMO KMT2A KMT2B KMT2C KMT5A KMT5B KMT5C KNL1 KNOP1 KNTC1 KPNA1 KPNA2 KPNA3 KPNA4 KPNB1 KPNB1-DT KPTN KRABD2 KRABD4 KRABD5
KRCC1 KRIT1 KRR1 KRT15 KRT16 KRT18P14 KRT18P27 KRT18P56 KRT18P60 KRT7 KRT80 KRTAP6-2 KRTAP9-3 KRTAP9-8 KRTCAP2 KSR1 KXD1 KYAT1 KYAT3 L3HYPDH L3MBTL1 L3MBTL2 LACC1 LACTB LACTB2
LACTB2-AS1 LAIR1 LAMA3 LAMA4 LAMA5 LAMB2 LAMB3 LAMC1 LAMC3 LAMP1 LAMTOR1 LAMTOR2 LAMTOR3 LAMTOR4 LAMTOR5 LAMTOR5-AS1 LANCL1 LANCL2 LAP3 LARGE1 LARP1 LARP4B LARP6 LARS1 LARS2
LAS1L LAT LATS1 LAX1 LBHD1 LBR LCA5 LCA5L LCDR LCE1D LCE4A LCLAT1 LCMT1 LCMT1-AS1 LCN10 LCORL LCTL LDAH LDB1 LDHA LDHB LDLR LDLRAD4 LDLRAD4-AS3 LEF1
LEF1-AS1 LEFTY2 LEFTY3P LEKR1 LEMD1 LEMD2 LEMD3 LENG1 LENG8 LENG8-AS1 LENG9 LEP LEPROTL1 LERFS LETM1 LETM2 LETMD1 LFNG LGALS1 LGALS3 LGALS3BP LGALS8 LGALS9 LGI4 LGMN
LGR5 LHCGR LHFPL4 LHPP LIFR LIG1 LIG4 LILRB3 LILRP2 LIMA1 LIMD2 LIME1 LIMK2 LIMS1 LIMS1-AS1 LIN28B-AS1 LIN37 LIN52 LIN54 LIN7B LIN7C LIN9 LINC-PINT LINC00112 LINC00184
LINC00240 LINC00426 LINC00471 LINC00472 LINC00479 LINC00504 LINC00567 LINC00620 LINC00632 LINC00641 LINC00642 LINC00652 LINC00658 LINC00662 LINC00665 LINC00680 LINC00682 LINC00877 LINC00881 LINC00898 LINC00904 LINC00910 LINC00921 LINC00933 LINC00941
LINC00960 LINC01003 LINC01011 LINC01013 LINC01018 LINC01115 LINC01124 LINC01126 LINC01128 LINC01132 LINC01140 LINC01144 LINC01204 LINC01215 LINC01234 LINC01254 LINC01266 LINC01271 LINC01273 LINC01275 LINC01278 LINC01303 LINC01336 LINC01348 LINC01353
LINC01354 LINC01363 LINC01366 LINC01395 LINC01409 LINC01411 LINC01414 LINC01429 LINC01431 LINC01446 LINC01450 LINC01465 LINC01497 LINC01504 LINC01535 LINC01547 LINC01549 LINC01572 LINC01582 LINC01587 LINC01600 LINC01607 LINC01647 LINC01667 LINC01686
LINC01703 LINC01730 LINC01742 LINC01756 LINC01778 LINC01779 LINC01816 LINC01824 LINC01844 LINC01852 LINC01864 LINC01890 LINC01944 LINC01946 LINC01947 LINC01970 LINC01972 LINC01993 LINC02003 LINC02015 LINC02018 LINC02028 LINC02052 LINC02055 LINC02078
LINC02090 LINC02098 LINC02166 LINC02175 LINC02210 LINC02210-CRHR1 LINC02226 LINC02241 LINC02265 LINC02280 LINC02288 LINC02289 LINC02321 LINC02356 LINC02366 LINC02372 LINC02392 LINC02453 LINC02524 LINC02526 LINC02569 LINC02579 LINC02590 LINC02593 LINC02609
LINC02610 LINC02611 LINC02619 LINC02642 LINC02709 LINC02716 LINC02724 LINC02739 LINC02760 LINC02774 LINC02818 LINC02831 LINC02851 LINC02899 LINC02901 LINC02941 LINC02965 LINC02985 LINC02987 LINC02990 LINC03011 LINC03013 LINC03014 LINC03015 LINC03023
LINC03033 LINC03034 LINC03048 LINC03100 LINC03143 LINC03146 LIPT1 LIX1L LIX1L-AS1 LLGL1 LLPH LLPH-DT LMAN1 LMAN2 LMAN2L LMBR1 LMBR1L LMBRD1 LMBRD2 LMCD1 LMF1 LMF2 LMLN LMNA LMNB1
LMNB1-DT LMNB2 LMNTD2 LMO4 LMTK1 LMTK2 LMTK3 LNC-LBCS LNCOC1 LNPEP LNPK LNX1-AS2 LNX2 LOC100127917 LOC100128059 LOC100128833 LOC100129434 LOC100129847 LOC100130612 LOC100271832 LOC100288073 LOC100418888 LOC100419928 LOC100419977 LOC100420423
LOC100421868 LOC100422497 LOC100505774 LOC100505942 LOC100506235 LOC100507250 LOC100533670 LOC100533852 LOC100652758 LOC100996437 LOC100996660 LOC101060000 LOC101926907 LOC101927018 LOC101927040 LOC101927344 LOC101927572 LOC101927588 LOC101927609 LOC101927687 LOC101927993 LOC101928087 LOC101928389 LOC101928796 LOC101929408
LOC101929566 LOC101929609 LOC101929657 LOC102546299 LOC102723324 LOC102723690 LOC102723834 LOC102724087 LOC102724178 LOC105274304 LOC105369147 LOC105369329 LOC105369885 LOC105370047 LOC105370061 LOC105370103 LOC105370489 LOC105370532 LOC105370645 LOC105370921 LOC105370941 LOC105370947 LOC105371083 LOC105371574 LOC105371734
LOC105372143 LOC105372295 LOC105372430 LOC105372480 LOC105372705 LOC105372738 LOC105372988 LOC105373496 LOC105374593 LOC105374971 LOC105375614 LOC105375781 LOC105375878 LOC105377134 LOC105377155 LOC105378482 LOC107984918 LOC107984948 LOC107985532 LOC107986277 LOC112267992 LOC112268136 LOC112268270 LOC122526780 LOC124900193
LOC124900217 LOC124900242 LOC124900246 LOC124900275 LOC124900304 LOC124900316 LOC124900339 LOC124900494 LOC124901405 LOC124902280 LOC124902453 LOC124902769 LOC124903031 LOC124903416 LOC124903667 LOC124904039 LOC124904048 LOC124904072 LOC124904137 LOC124904613 LOC124904686 LOC124904687 LOC124904695 LOC124904710 LOC124904795
LOC124904890 LOC124904917 LOC124905119 LOC124905134 LOC124905176 LOC124905258 LOC124905716 LOC124906379 LOC127814295 LOC158434 LOC284798 LOC388248 LOC388282 LOC391711 LOC392787 LOC400622 LOC645967 LOC646012 LOC647132 LOC730098 LONP1 LONP2 LONRF1 LOXL1 LOXL1-AS1
LOXL2-AS1 LOXL3 LPAR2 LPCAT1 LPCAT2 LPCAT3 LPIN1 LPIN2 LPIN3 LPP LPXN LRATD1 LRATD2 LRCH3 LRCH4 LRG1 LRGUK LRIF1 LRIG1 LRIG2 LRIG3 LRP12 LRP2BP LRP3 LRP4
LRP4-AS1 LRP6 LRPAP1 LRPPRC LRRC14 LRRC17 LRRC20 LRRC23 LRRC24 LRRC27 LRRC28 LRRC32 LRRC36 LRRC37A3 LRRC37B LRRC3B LRRC4 LRRC40 LRRC41 LRRC45 LRRC46 LRRC47 LRRC49 LRRC51 LRRC56
LRRC57 LRRC58 LRRC59 LRRC7 LRRC74B LRRC77P LRRC78P LRRC8A LRRC8D LRRCC1 LRRFIP1 LRRFIP2 LRRK2 LRRN1 LRRN3 LRSAM1 LRWD1 LSAMP LSG1 LSM1 LSM10 LSM11 LSM14A LSM14B LSM2
LSM4 LSM5 LSM7 LSP1P2 LSR LSS LTA4H LTAP1 LTBP1 LTBP2 LTBP3 LTBP4 LTBR LTN1 LTO1 LTV1 LUC7L LUC7L2 LUC7L3 LY6E LY6G5C LY6K LY6S-AS1 LY86 LY86-AS1
LYL1 LYNX1 LYPD3 LYPD5 LYPD6 LYPLA2 LYPLAL1 LYPLAL1-DT LYRM1 LYRM2 LYRM4 LYRM7 LYRM9 LYSET LYSMD1 LYSMD3 LYSMD4 LYST LYVE1 LZIC LZTFL1 LZTR1 LZTS1 M6PR MACC1
MACC1-AS1 MACIR MACO1 MACROD1 MACROD2 MACROH2A1 MAD1L1 MAD2L1 MAD2L1BP MAD2L2 MADCAM1 MAEA MAF1 MAFA MAFG MAFK MAFTRR MAG MAGED1 MAGED2 MAGEE2 MAGEH1 MAGEL2 MAGI2-AS3 MAGI3
MAGOH MAGOH-DT MAGOHB MAGT1 MAHAC MAIP1 MALAT1 MALRD1 MALSU1 MALT1 MAML1 MAML3 MAMSTR MAN2A1 MAN2A2 MAN2B1 MAN2B2 MAN2C1 MANBA MANEA MANEA-DT MANF MAOA MAP1A MAP1B
MAP1LC3B MAP1S MAP2 MAP2K1 MAP2K2 MAP2K3 MAP2K6 MAP3K10 MAP3K11 MAP3K12 MAP3K14 MAP3K3 MAP3K5 MAP3K7 MAP3K7CL MAP3K8 MAP3K9 MAP3K9-DT MAP4 MAP4K1 MAP4K3 MAP4K3-DT MAP4K5 MAP7D2 MAP9
MAPK1 MAPK10 MAPK11 MAPK13 MAPK14 MAPK15 MAPK1IP1L MAPK4 MAPK6 MAPK6-DT MAPK7 MAPK8 MAPK8IP3 MAPK9 MAPK9-DT MAPKAP1 MAPKAPK3 MAPKAPK5 MAPKAPK5-AS1 MAPKBP1 MAPRE2 MAPT-IT1 MARCHF1 MARCHF10 MARCHF10-AS1
MARCHF10-DT MARCHF11 MARCHF2 MARCHF3 MARCHF4 MARCHF5 MARCHF6 MARCHF6-DT MARCHF7 MARCHF8 MARCOL MARF1 MARK1 MARK2 MARK3 MARK4 MARS1 MARS2 MASCRNA MAST1 MAST4 MASTL MAT2A MAT2B MATCAP1
MATCAP2 MATN1-AS1 MATN2 MATR3 MAU2 MAVS MAX MAZ MB MBD1 MBD3 MBD3L1 MBD4 MBD5 MBD6 MBIP MBL1P MBLAC2 MBNL1 MBOAT1 MBOAT2 MBOAT7 MBP MBTD1 MBTPS1
MBTPS2 MC1R MCAT MCCC1 MCCC2 MCEE MCF2L MCF2L2 MCFD2 MCHR1 MCL1 MCM10 MCM2 MCM3 MCM3AP MCM3AP-AS1 MCM4 MCM5 MCM6 MCM7 MCM8 MCM8-AS1 MCM9 MCMBP MCOLN1
MCOLN2 MCRIP2 MCRS1 MCTP1 MDC1 MDFIC MDGA1 MDH1 MDH2 MDK MDM4 MDN1 MDP1 MDS2 ME2 MEA1 MEAK7 MECOM MECP2 MED1 MED11 MED13 MED13L MED14 MED15
MED16 MED19 MED20 MED23 MED24 MED25 MED26 MED27 MED28 MED28-DT MED29 MED30 MED31 MED4 MED6 MED7 MED9 MEDAG MEF2A MEF2C MEF2D MEGF8 MEGF9 MEIG1 MEIOC
MEIOSIN MEIS1 MELK MELTF MEMO1 MEN1 MEPCE MEST MESTIT1 MET METAP1D METAP2 Metazoa_SRP METRN METTL1 METTL13 METTL15 METTL16 METTL18 METTL21A METTL22 METTL23 METTL25 METTL25B METTL26
METTL27 METTL2A METTL2B METTL3 METTL4 METTL8 METTL9 MEX3A MEX3B MEX3C MFAP1 MFAP2 MFF MFF-DT MFN1 MFN2 MFNG MFSD1 MFSD11 MFSD12 MFSD6 MFSD8 MGA MGARP MGAT1
MGAT2 MGAT4A MGAT5B MGC12916 MGME1 MGMT MGRN1 MGST2 MGST3 MIA MIA3 MIATNB MIB1 MIB2 MICA MICAL2 MICAL3 MICALL2 MICB MICOS10 MICOS10-DT MICOS13 MICU2 MICU3 MID1
MID1IP1 MID2 MIDEAS MIDN MIEF1 MIEF2 MIER1 MIGA2 MIIP MILIP MIMS1 MINCR MINDY1 MINDY2 MINDY4 MINK1 MIOX MIPEP MIPEPP3 MIR1207 MIR1224 MIR124-3 MIR1250 MIR126 MIR1260B
MIR1302-3 MIR130AHG MIR132 MIR134 MIR142HG MIR150 MIR151A MIR153-1 MIR1537 MIR1538 MIR155HG MIR181A2HG MIR188 MIR190B MIR191 MIR1915 MIR193BHG MIR203A MIR210 MIR210HG MIR2113HG MIR22HG MIR23A MIR27A MIR301B
MIR3074 MIR3124 MIR3126 MIR3142HG MIR3143 MIR3150BHG MIR3181 MIR3188 MIR3190 MIR3193 MIR3195 MIR3199-2 MIR320A MIR3617 MIR3659HG MIR3678 MIR378D2HG MIR384 MIR3913-1 MIR3914-1 MIR3926-2 MIR3928 MIR4281 MIR4300HG MIR4425
MIR4434 MIR4437 MIR4449 MIR4453HG MIR4458HG MIR4470 MIR4477A MIR4479 MIR4482 MIR4504 MIR4512 MIR4515 MIR4521 MIR4522 MIR4536-1 MIR4655 MIR4664 MIR4674 MIR4715 MIR4727 MIR4733 MIR4734 MIR4739 MIR4740 MIR4754
MIR4780 MIR485 MIR4999 MIR5087 MIR5091 MIR5188 MIR5191 MIR548AJ1 MIR548AL MIR548AW MIR5580 MIR5583-1 MIR5685 MIR5689HG MIR5695 MIR5700 MIR576 MIR5787 MIR584 MIR601 MIR6090 MIR6124 MIR623 MIR638 MIR668
MIR6781 MIR6790 MIR6794 MIR6813 MIR6821 MIR6853 MIR6856 MIR6881 MIR759 MIR760 MIR7845 MIR7849 MIR802 MIR8059 MIR8078 MIR9-1HG MIR9-3HG MIR933 MIR99AHG MIRLET7I MIS12 MIS18A MIS18BP1 MISFA MISO1
MISP3 MITD1 MITF MIX23 MKI67 MKKS MKLN1 MKNK1 MKNK2 MKRN2 MKS1 MLC1 MLEC MLF1 MLF1-DT MLH1 MLH3 MLLT10 MLLT3 MLPH MLST8 MLX MLXIP MLXIPL MMAB
MMACHC MMD MME MMP15 MMRN2 MMS19 MMS22L MMUT MNMIP1 MNS1 MNT MNX1 MOB1B MOB2 MOB3A MOB4 MOBP MOCS1 MOCS3 MOGS MOK MON1A MON1B MON2 MORC2
MORC3 MORF4L1 MORF4L2 MORN1 MORN4 MOSPD2 MOSPD3 MOV10 MPC1 MPC2 MPDU1-AS1 MPG MPHOSPH10 MPHOSPH10P1 MPHOSPH8 MPHOSPH9 MPI MPLKIP MPND MPP1 MPP2 MPP3 MPPE1 MPPED2 MPRIP
MPST MPV17 MPV17L2 MPZL1 MPZL3 MRAS MRE11 MRFAP1 MRM2 MRM3 MRNIP MRNIP-DT MROH1 MROH5 MROH6 MROH7 MROH8 MRPL1 MRPL10 MRPL11 MRPL12 MRPL13 MRPL15 MRPL18 MRPL19
MRPL2 MRPL20 MRPL20-AS1 MRPL21 MRPL22 MRPL24 MRPL27 MRPL3 MRPL30 MRPL32 MRPL33 MRPL34 MRPL36 MRPL37 MRPL38 MRPL39 MRPL4 MRPL40 MRPL44 MRPL45 MRPL46 MRPL47 MRPL48 MRPL49 MRPL50
MRPL51 MRPL53 MRPL54 MRPL55 MRPL57 MRPL58 MRPL9 MRPS10 MRPS11 MRPS12 MRPS14 MRPS15 MRPS16 MRPS18A MRPS18B MRPS18C MRPS2 MRPS21 MRPS23 MRPS24 MRPS25 MRPS27 MRPS28 MRPS31 MRPS31P5
MRPS33 MRPS34 MRPS35 MRPS5 MRPS7 MRPS9 MRRF MRS2 MRTFA MRTO4 MS4A1 MS4A13 MS4A3 MS4A4E MS4A6A MSANTD4 MSH2 MSH4 MSH5 MSH5-SAPCD1 MSH6 MSI1 MSI2 MSL1 MSL2
MSL3 MSMO1 MSMP MSRB1 MSRB3 MST1 MSTO1 MSX1 MSX2 MT-ATP6 MT-ATP8 MT-CO1 MT-CO3 MT-ND1 MT-ND2 MT-ND3 MT-ND4 MT-ND5 MT-ND6 MT-RNR1 MT-RNR2 MT-TA MT-TC MT-TE MT-TF
MT-TG MT-TH MT-TI MT-TK MT-TL1 MT-TL2 MT-TM MT-TN MT-TP MT-TQ MT-TS1 MT-TS2 MT-TT MT-TV MT-TY MT1X MT2A MTA1 MTA2 MTA3 MTARC1 MTARC2 MTBP MTCH1 MTCH2
MTCL1 MTCL2 MTCL3 MTCO2P20 MTCO3P12 MTCO3P27 MTCP1 MTDH MTDHP2 MTDHP4 MTDHP5 MTERF1 MTERF2 MTERF3 MTERF4 MTF1 MTF2 MTFP1 MTFR1 MTFR1L MTFR2 MTG1 MTG2 MTHFD1L MTHFD2
MTHFD2L MTHFR MTIF2 MTIF3 MTM1 MTMR1 MTMR12 MTMR14 MTMR2 MTMR4 MTMR9 MTMR9-AS1 MTNAP1 MTND2P17 MTND3P21 MTOR MTOR-AS1 MTPN MTR MTRES1 MTREX MTRF1 MTRF1L MTRFR MTRR
MTSS1 MTSS2 MTTP MTURN MTUS1 MTUS1-DT MTX1 MTX2 MUC12 MUC12-AS1 MUC3A MUC6 MUL1 MUS81 MUTYH MVB12A MVD MVK MXD1 MXD3 MXD4 MXI1 MXRA7 MYADM MYB
MYBBP1A MYBL1 MYCBP2 MYCBP2-AS1 MYCL MYCT1 MYEF2 MYG1 MYH10 MYH14 MYH16 MYH9 MYH9-DT MYL11 MYL12-AS1 MYL12A MYL12B MYL5 MYL6 MYL6B MYL6B-AS1 MYLK MYMX MYNN MYO15B
MYO18A MYO18B MYO19 MYO1B MYO1C MYO1E MYO1F MYO1H MYO5B MYO5C MYO9A MYO9B MYOM2 MYORG MYRFL MYSM1 MZF1 MZT1 MZT2A MZT2B N4BP2 N4BP2L2 NAA10 NAA15 NAA16
NAA20 NAA25 NAA30 NAA35 NAA38 NAA60 NAA80 NAALADL2 NABP1 NABP2 NACA NADK NADK2 NAE1 NAF1 NAGA NAGK NAGLU NAGPA NAGPA-AS1 NAIF1 NALCN NALF2 NALT1 NAMPT
NAMPT-AS1 NANOS1 NANOS3 NANS NAP1L1 NAP1L4 NAPA NAPB NAPEPLD NAPG NAPRT NAPSB NARF NARF-AS2 NARS1 NAT1 NAT10 NAT14 NAT9 NAV2 NAV3 NAXD NAXE NBAS NBEAL1
NBEAL2 NBN NBPF1 NBPF11 NBPF12 NBPF19 NBPF25P NBR1 NCALD NCAM1 NCAM1-AS2 NCAN NCAPD2 NCAPD3 NCAPG2 NCAPH NCAPH2 NCBP1 NCBP2 NCBP2AS2 NCBP3 NCCRP1 NCDN NCK1 NCK1-DT
NCK2 NCKAP1 NCKAP5L NCLN NCOA2 NCOA3 NCOA4 NCOA5 NCOR1 NCOR2 NCSTN NDC1 NDC80 NDE1 NDN NDOR1 NDRG1 NDRG4 NDST1 NDST2 NDUFA10 NDUFA11 NDUFA12 NDUFA13 NDUFA2
NDUFA3 NDUFA5 NDUFA6 NDUFA6-DT NDUFA7 NDUFA9 NDUFAB1 NDUFAF1 NDUFAF2 NDUFAF3 NDUFAF4 NDUFAF5 NDUFAF6 NDUFAF7 NDUFAF8 NDUFB1 NDUFB10 NDUFB11 NDUFB2 NDUFB2-AS1 NDUFB5 NDUFB8 NDUFB9 NDUFC1 NDUFC2
NDUFC2-KCTD14 NDUFS2 NDUFS3 NDUFS4 NDUFS5 NDUFS6 NDUFS7 NDUFV1 NDUFV1-DT NDUFV2 NDUFV2-AS1 NDUFV3 NEAT1 NECAB1 NECAB3 NECAP2 NECTIN1 NECTIN4 NEDD1 NEDD4L NEDD8 NEDD8-MDP1 NEDD9 NEFM NEGR1
NEIL1 NEIL2 NEIL3 NEK10 NEK2 NEK2-DT NEK7 NEK8 NEK9 NELFA NELFB NELFCD NELFE NELL2 NEMP1 NEMP2 NEMP2-DT NEPRO-AS1 NES NET1 NETO1 NEU4 NEURL2 NEURL3 NEUROD1
NF1 NF1P5 NF2 NFASC NFAT5 NFATC1 NFATC2 NFATC2IP NFATC3 NFATC4 NFE2L1 NFE2L1-DT NFE2L2 NFE4 NFIB NFIC NFIL3 NFKB2 NFKBIB NFKBIL1 NFKBIZ NFS1 NFU1 NFX1 NFXL1
NFYA NFYB NFYC NGDN NGLY1 NGRN NHERF1 NHERF2 NHLRC3 NHP2 NHSL1 NIBAN1 NIBAN2 NIBAN3 NICN1 NID1 NIF3L1 NIFK-AS1 NIM1K NIN NINJ1 NINL NIP7 NIPAL3 NIPBL
NIPSNAP3B NISCH NIT1 NKAIN4 NKAPD1 NKAPP1 NKD1 NKILA NKIRAS1 NKIRAS2 NKTR NKX6-3 NLE1 NLGN1 NLGN2 NLK NLN NLRP14 NLRP3 NLRX1 NMD3 NME1 NME1-NME2 NME2 NME4
NME6 NME7 NME9 NMNAT1 NMNAT2 NMRAL1 NMRK1 NMRK2 NMT1 NNMT NOA1 NOAZFP NOB1 NOC3L NOC4L NOCT NOL10 NOL11 NOL12 NOL3 NOL4L NOL6 NOL7 NOL8 NOL9
NOLC1 NOM1 NONO NOP10 NOP14 NOP16 NOP2 NOP35P1 NOP53 NOP56 NOP58 NOP9 NORAD NOS3 NOSIP NOTCH1 NOTCH2 NOTCH2NLA NOTCH3 NOTUM NOVA1 NOXA1 NOXO1 NPAS2 NPAS3
NPBWR2 NPC1 NPC2 NPDC1 NPHP1 NPHP4 NPHS1 NPHS2 NPLOC4 NPR1 NPR3 NPRL2 NPRL3 NPTN NPTX1 NPTX2 NQO2 NR1D1 NR1D2 NR1H2 NR1H3 NR2C1 NR2C2 NR2E3 NR2F1
NR2F2-AS1 NR2F6 NR3C1 NR3C2 NR4A1 NR4A2 NR4A3 NR6A1 NRAV NRBF2 NRBP1 NRBP2 NRCAM NRDC NRDE2 NRF1 NRL NRP2 NRROS NRSN2 NRXN1 NRXN2 NRXN3 NSA2 NSD3
NSDHL NSFL1C NSG1 NSG2 NSL1 NSMAF NSMCE1-DT NSMCE2 NSMCE3 NSMCE4A NSMF NSRP1 NSUN2 NSUN4 NSUN5 NSUN6 NSUN7 NT5C3A NTAN1 NTAQ1 NTHL1 NTM-AS2 NTMT1 NTMT2 NTN4
NTNG1 NTNG2 NTRAS NTS NTSR1 NUAK2 NUB1 NUBP2 NUBPL NUCB1 NUCB1-AS1 NUCB2 NUCKS1 NUCLEOLIN NUDC NUDCD1 NUDCD2 NUDCD3 NUDT1 NUDT10 NUDT11 NUDT12 NUDT13 NUDT16 NUDT16-DT
NUDT16L1 NUDT17 NUDT18 NUDT19 NUDT19P5 NUDT2 NUDT21 NUDT3 NUDT4 NUDT5 NUF2 NUFIP1 NUFIP2 NUMA1 NUP107 NUP133 NUP153 NUP155 NUP160 NUP188 NUP205 NUP210L NUP214 NUP37 NUP42
NUP43 NUP50 NUP50-DT NUP54 NUP58 NUP62CL NUP85 NUP88 NUP93 NUP93-DT NUP98 NUS1 NUTF2 NUTM1 NUTM2A-AS1 NUTM2B-AS1 NVL NWD1 NXF1 NXN NXPE3 NXT1 NYAP1 OARD1 OAS3
OAT OAZ1 OAZ2 OAZ3 OBI1-AS1 OBP2B OBSCN-AS1 OCEL1 OCIAD1 OCLN ODAD1 ODC1 ODF2 ODR4 OFD1 OFD1P17 OGA OGDHL OGFOD1 OGFOD3 OGFRL1 OGG1 OGT OIP5-AS1 OLA1
OLFM2 OLFML2B OLIG1 OLMALINC OLR1 OMA1 ONECUT2 OPA1 OPA3 OPLAH OR10AE3P OR10J6P OR2W1 OR4K15 OR51A5P OR51C4P OR51J1 OR5A2 OR5G5P OR6K3 ORAI2 ORC1 ORC2 ORC3 ORC4
ORC6 ORMDL1 ORMDL2 ORMDL3 OS9 OSBP OSBP2 OSBPL10 OSBPL1A OSBPL3 OSBPL7 OSBPL9 OSCAR OSCP1 OSER1 OSER1-DT OSGEP OSGEPL1 OSGEPL1-AS1 OSGIN1 OSGIN2 OSMR OSR2 OSTF1 OTOGL
OTOP2 OTUB1 OTUB2 OTUD1 OTUD4 OTUD5 OTUD6B OTUD6B-AS1 OTUD7B OTULIN OTULIN-DT OTULINL OTX1 OVCH1 OVOS2P OXA1L OXA1L-DT OXLD1 OXNAD1 OXR1 OXSM OXSR1 OXT OXTR P2RX1
P2RX4 P2RY12 P2RY6 P3H4 P4HA1 P4HA2 P4HB PA2G4 PAAF1 PABIR1 PABPC1 PABPC4 PABPN1 PACC1 PACRG PACRG-AS2 PACRGL PACSIN2 PACSIN3 PADI2 PAF1 PAFAH1B1 PAFAH1B2 PAFAH1B3 PAFAH2
PAG1 PAGR1 PAH PAICSP7 PAIP1 PAIP2B PAK1 PAK2 PAK4 PALB2 PALM2 PALS1 PALS2 PAM16 PAN2 PAN3 PANK2 PANK3 PANK4 PANX1 PANX2 PAPOLA PAPSS1 PAQR8 PAQR9
PAQR9-AS1 PARAIL PARD3B PARD6B PARG PARGP1 PARK7 PARM1 PARP12 PARP2 PARP3 PARP4 PARP6 PARP9 PARPBP PARS2 PARVA PASK PATJ PATL2 PAX6 PAXBP1 PAXBP1-AS1 PAXIP1 PAXIP1-DT
PBK PBRM1 PBX1 PBX2 PBX4 PC PCAT19 PCBP1 PCBP1-AS1 PCBP2 PCBP3 PCBP4 PCCA PCCB PCDH1 PCDH10 PCDH10-DT PCDH15 PCDH19 PCDH9 PCDHAC1 PCDHGC3 PCED1A PCF11 PCGF1
PCGF6 PCID2 PCIF1 PCK1 PCLAF PCM1 PCMT1 PCMTD2 PCNA PCNP PCNT PCNX1 PCNX2 PCNX3 PCNX4 PCNX4-DT PCP2 PCP4L1 PCSK4 PCSK5 PCSK7 PCTP PCYOX1L PCYT1A PDAP1
PDCD10 PDCD11 PDCD1LG2 PDCD2 PDCD2L PDCD5 PDCD6 PDCD6IP PDCD6IPP2 PDCL3 PDE11A PDE1A PDE1B PDE3A PDE4A PDE4D PDE4D-AS1 PDE4DIP PDE4DIPP6 PDE6D PDE7A PDE8A PDE9A PDF PDGFB
PDGFC PDGFD PDGFRB PDHA1 PDHA2 PDHX PDIA4 PDIA5 PDIA6 PDK2 PDK3 PDK4 PDLIM7 PDP1 PDP2 PDPN PDPR PDPR2P PDS5A PDS5B PDSS2 PDX1 PDXDC1 PDXDC2P-NPIPB14P PDXK
PDXP PDXP-DT PDZD11 PDZD2 PDZD7 PDZRN3 PEA15 PEAK1 PECAM1 PEDS1 PEDS1-UBE2V1 PEF1 PEG10 PELI1 PELP1 PELP1-DT PEMT PENK PENK-AS1 PEPD PER1 PER2 PER3 PES1 PET100
PET117 PEX1 PEX10 PEX11A PEX11B PEX13 PEX14 PEX19 PEX2 PEX26 PEX3 PEX5 PEX5L PEX6 PFDN1 PFDN1P2 PFDN2 PFDN4 PFDN5 PFDN6 PFKFB2 PFKFB3 PFKFB3-AS1 PFKM PFKP
PFKP-DT PFN1 PFN2 PFN4 PGA3 PGAM2 PGAM5 PGAP1 PGAP2 PGAP3 PGAP4 PGBD2 PGBD4 PGBD5 PGCKA1 PGD PGF PGGHG PGK1 PGLS PGLS-DT PGM1 PGM2L1 PGM5 PGM5P2
PGP PGS1 PHACTR1 PHACTR2 PHACTR3 PHACTR3-AS1 PHACTR4 PHAF1 PHB1 PHB2 PHC1 PHC2 PHC3 PHETA1 PHF1 PHF10 PHF12 PHF13 PHF14 PHF2 PHF21A PHF23 PHF3 PHF5A PHF6
PHF7 PHF8 PHIP PHKA2 PHKG2 PHLDA1 PHLDA2 PHLPP1 PHOSPHO1 PHOSPHO2 PHPT1 PHRF1 PHTF2 PHYH PHYHIPL PI4K2A PI4KB PIAS3 PIAS4 PICALM PICK1 PIDD1 PIERCE1 PIERCE2 PIEZO1
PIF1 PIGA PIGB PIGC PIGF PIGG PIGH PIGK PIGL PIGM PIGN PIGO PIGO-AS1 PIGP PIGS PIGT PIGU PIGV PIGW PIGX PIGZ PIH1D2 PIK3C2B PIK3CA PIK3CD
PIK3IP1 PIK3R2 PIK3R3 PIK3R4 PIK3R5 PIK3R5-DT PIM2 PIM3 PIMREG PIN1 PIN1-DT PIN4 PINK1 PINX1 PIP4K2B PIP4P1 PIP4P2 PIP5K1C PIP5KL1 PIPOX PISD PITHD1 PITPNA-AS1 PITPNB PITPNC1
PITPNM1 PITRM1 PITX2 PJA2 PKDCC PKHD1 PKHD1L1 PKIA PKIG PKM PKMYT1 PKN1 PKN2 PKNOX1 PKP1 PKP3 PKP4 PLA2G15 PLA2G4E-AS1 PLA2G6 PLAA PLAAT5 PLAG1 PLAGL1 PLAGL2
PLAT PLCB4 PLCD1 PLCD3 PLCG1 PLCL1 PLCXD2 PLD1 PLD3 PLEC PLEK PLEKHA1 PLEKHA2 PLEKHA5 PLEKHA6 PLEKHA8 PLEKHB1 PLEKHF1 PLEKHF2 PLEKHG2 PLEKHG4 PLEKHH1 PLEKHH2 PLEKHH3 PLEKHM1
PLEKHM3 PLEKHO2 PLGRKT PLIN2 PLK1 PLK2 PLK3 PLK4 PLOD1 PLOD2 PLP1 PLPBP PLPP1 PLPP3 PLPP5 PLPP7 PLPPR3 PLS1 PLSCR1 PLSCR2 PLSCR3 PLSCR4 PLTP PLXNA2 PLXNA4
PLXNB1 PLXNB2 PLXNB3 PLXNC1 PMAIP1 PMEL PMEPA1 PMF1 PMF1-BGLAP PML PMM1 PMPCA PMPCB PMS1 PMS2 PMS2CL PMS2P3 PMS2P4 PMVK PNKD PNKP PNMA1 PNMA8A PNN PNO1
PNP PNPLA3 PNPLA4 PNPLA6 PNPLA7 PNPLA8 PNPO PNPT1 PNRC1 PNRC1-DT PNRC2 POC5 PODNL1 POFUT1 POFUT2 POFUT3 POFUT4 POGLUT1 POGLUT2 POGZ POLA1 POLA2 POLD1 POLD2 POLD3
POLD4 POLDIP2 POLDIP3 POLE POLE2 POLE3 POLE4 POLG POLG-DT POLG2 POLH POLI POLK POLL POLM POLN POLR1A POLR1B POLR1F POLR1G POLR1H POLR1HASP POLR2B POLR2C POLR2D
POLR2E POLR2H POLR2I POLR2J3-UPK3BL2 POLR2K POLR2L POLR2M POLR3A POLR3D POLR3E POLR3F POLR3G POLR3GL POLR3K POLRMT POM121 POM121C POM121L12 POMGNT2 POMK POMP POMT2 POP1 POP4 POP5
POP7 POPDC1 POPDC1-AS1 POR POT1 POU2AF1 POU2F1 POU2F2 POU3F1 POU3F2 POU6F1 PPA2 PPAN PPAN-P2RY11 PPARA PPARG PPCDC PPDPF PPDPFL PPFIA1 PPFIA2 PPFIA3 PPFIBP1 PPFIBP2 PPIA
PPIAP75 PPIB PPID PPIE PPIG PPIH PPIL3 PPIL4 PPIP5K2 PPM1B PPM1D PPM1F PPM1K PPM1K-DT PPM1L PPME1 PPOX PPP1CB PPP1CC PPP1R10 PPP1R11 PPP1R12A PPP1R12A-AS1 PPP1R12B PPP1R12C
PPP1R13B PPP1R13B-DT PPP1R13L PPP1R14A PPP1R14B PPP1R14C PPP1R15A PPP1R15B PPP1R16A PPP1R16B PPP1R2 PPP1R21 PPP1R26 PPP1R27 PPP1R2C PPP1R35 PPP1R37 PPP1R3B PPP1R3C PPP1R3E PPP1R3F PPP1R7 PPP1R8 PPP1R9A PPP1R9B
PPP2CA PPP2CB PPP2R1A PPP2R2D PPP2R3B PPP2R3C PPP2R5A PPP2R5B PPP2R5C PPP2R5D PPP2R5E PPP3CB PPP3CB-AS1 PPP3R1 PPP4C PPP4R1 PPP4R3A PPP4R3B PPP4R3B-DT PPP4R3C PPP5D1P PPP6C PPP6R1 PPP6R3 PPRC1
PPT1 PPT2 PPT2-EGFL8 PPWD1 PQBP1 PRADC1 PRAF2 PRANCR PRC1 PRCC PRCD PRCP PRDM11 PRDM12 PRDM15 PRDM2 PRDM4 PRDM6-AS1 PRDM9 PRDX1 PRDX2 PRDX3 PRDX5 PRECSIT PRELID1
PRELID3A PREPL PREX2 PRH1 PRH1-PRR4 PRICKLE1 PRICKLE2-AS3 PRICKLE3 PRIM1 PRKAA1 PRKAA2 PRKAB1 PRKAB1-AS1 PRKAB2 PRKACA PRKACB PRKAG1 PRKAG2 PRKAR1A PRKAR2A-AS1 PRKCA PRKCB PRKCD PRKCE PRKCG
PRKCH PRKCI PRKCQ PRKCQ-AS1 PRKCZ PRKCZ-DT PRKD2 PRKD3 PRKD3-DT PRKDC PRKN PRKRIP1 PRLR PRMT1 PRMT2IP PRMT3 PRMT5 PRMT5-DT PRMT6 PRMT7 PRMT8 PRMT9 PRNP PROK2 PROM1
PRORP PROSER1 PROSER2-AS1 PROSER3 PRP4K PRPF18 PRPF3 PRPF31 PRPF38A PRPF38B PRPF4 PRPF40A PRPF40B PRPF6 PRPF8 PRPH PRPSAP1 PRPSAP2 PRR11 PRR12 PRR13 PRR14 PRR29 PRR3 PRR36
PRR4 PRR5L PRR7 PRRC1 PRRC2A PRRC2B PRRC2C PRRG2 PRRT1 PRRT1B PRRT3-AS1 PRSS16 PRSS22 PRSS23 PRSS27 PRSS57 PRSS59P PRUNE1 PSAP PSAT1 PSEN1 PSENEN PSIP1 PSKH1 PSMA1
PSMA2 PSMA3-AS1 PSMA5 PSMB1 PSMB10 PSMB3 PSMB4 PSMB6 PSMC2 PSMC3 PSMC3IP PSMC4 PSMC5 PSMC6 PSMD1 PSMD10 PSMD11 PSMD12 PSMD13 PSMD14 PSMD14-DT PSMD2 PSMD3 PSMD4 PSMD5
PSMD6 PSMD7 PSMD7-DT PSMD8 PSMD9 PSME2 PSME2P3 PSME3 PSME3IP1 PSME4 PSMF1 PSMG1 PSMG2 PSMG3 PSMG3-AS1 PSMG4 PSPC1 PSPH PSRC1 PSTK PTAR1 PTBP1 PTBP3 PTCD1 PTCD2
PTCD3 PTCH1 PTCH2 PTDSS1 PTDSS2 PTEN PTER PTGES3 PTGES3L PTGES3L-AARSD1 PTGR1 PTGR2 PTGR3 PTH2R PTK2 PTK2B PTK6 PTMA PTMS PTOV1 PTP4A1 PTP4A3 PTPA PTPDC1 PTPN1
PTPN11 PTPN12 PTPN13 PTPN14 PTPN2 PTPN21 PTPN23 PTPN23-DT PTPN4 PTPN6 PTPN7 PTPN9 PTPRD PTPRH PTPRJ PTPRN PTPRQ PTRH1 PTRH2 PTRHD1 PTTG1IP PUF60 PUM1 PUM2 PUM3
PURA PURG PUS10 PUS3 PUS7 PVALEF PVR PVT1 PWP1 PWWP2A PWWP3A PXDC1 PXDN PXDNL PXK PXMP2 PXMP4 PXN-AS1 PXYLP1 PYCR1 PYCR2 PYCR3 PYGO2 PYROXD2 PYURF
QKI QPCTL QPRT QRFPR QRICH1 QRICH2 QTGAL QTRT1 QTRT2 R3HCC1 R3HCC1L R3HDM1 RAB11A RAB11B RAB11B-AS1 RAB11FIP2 RAB11FIP3 RAB18 RAB19 RAB1A RAB1B RAB21 RAB23 RAB24 RAB25
RAB28 RAB29 RAB2A RAB30 RAB30-DT RAB33A RAB33B RAB33B-AS1 RAB35 RAB37 RAB39A RAB3A RAB3C RAB3D RAB3GAP2 RAB40B RAB40C RAB41 RAB4B RAB5A RAB5B RAB5C RAB5IF RAB6A RAB7A
RAB8A RAB8B RABAC1 RABEP1 RABGAP1L RABGAP1L-DT RABGEF1 RABGGTA RABGGTB RABIF RABL3 RAC1 RAC3 RACGAP1 RACK1P3 RAD1 RAD17 RAD18 RAD21 RAD21-AS1 RAD23A RAD23B RAD50 RAD51 RAD51-AS1
